# nuclear type mitochondrial complex I deficiency 3

Organism: Rattus norvegicus
Source: Alliance of Genome Resources disease annotations
Evidence codes: IEA electronic annotation

A nuclear type mitochondrial complex I deficiency that has material basis in homozygous or compound heterozygous mutation in the NDUFS7 gene on chromosome 19p13.3.

Associated genes (1):
- Ndufs7 (NADH:ubiquinone oxidoreductase core subunit S7): implicated via orthology, IEA based on ND-20 (Dme), NDUFS7 (Hsa)

Identifier: DOID:0112093
Synonyms: MC1DN3; NDUFS7-RELATED CONDITION
Parent terms: is a autosomal recessive disease; is a nuclear type mitochondrial complex I deficiency
